Organism: Homo sapiens
Source: Enrichr library PFOCR Pathways 2023
Set type: genes read from a pathway figure of a published paper
Resource: https://pfocr.wikipathways.org/

Genes (10):
- BAD (BCL2 associated agonist of cell death)
- RHEB (Ras homolog, mTORC1 binding)
- PTEN (phosphatase and tensin homolog)
- IRS1 (insulin receptor substrate 1)
- PDK1 (pyruvate dehydrogenase kinase 1)
- INSR (insulin receptor)
- MCL1 (MCL1 apoptosis regulator, BCL2 family member)
- TSC2 (TSC complex subunit 2)
- IGF1 (insulin like growth factor 1)
- AKT1 (AKT serine/threonine kinase 1)

Gene list: PMC6436762 F1
Study: PMC6436762
